Organism: Saccharomyces cerevisiae S288C
Source: Saccharomyces Genome Database phenotype annotations

Genes whose perturbation gives this phenotype (2):
- FUI1 (uridine permease): null, classical genetics, unable to use uridine as sole pyrimidine source PMID:9485596
- URK1 (uridine kinase URK1): null, classical genetics, cannot utilize cytidine as sole source of pyrimidines PMID:11872485

Further genes annotated to more specific terms (2):
SUC2, MRI1

Phenotype: nutrient utilization: absent
The ability to utilize specified substances as nutrients.
Child terms with annotated genes: nutrient utilization: absent (raffinose) (1); nutrient utilization: absent (sucrose) (1); nutrient utilization: absent (5'-S-methyl-5'-thioadenosine) (1)
